microRNA set: leukocyte adhesive activation (GO:0050902)
Species: Homo sapiens
Database: miEAA, GO Annotations indirect mature

microRNAs (32):
hsa-miR-4314 hsa-miR-6877-5p hsa-miR-1268a hsa-miR-27b-3p hsa-miR-4308 hsa-miR-5189-5p hsa-miR-24-3p hsa-miR-6781-5p hsa-miR-3688-3p hsa-miR-6821-5p hsa-miR-4284 hsa-miR-4667-3p hsa-miR-378g hsa-miR-335-5p hsa-miR-5093 hsa-miR-490-5p hsa-miR-6860 hsa-miR-1470 hsa-miR-4695-3p hsa-miR-4486 hsa-miR-605-5p hsa-miR-3187-5p hsa-miR-2681-3p hsa-miR-342-3p hsa-miR-6791-5p
hsa-miR-1285-3p hsa-miR-6787-3p hsa-miR-1247-3p hsa-miR-4292 hsa-miR-1268b hsa-miR-7152-3p hsa-miR-612
